# pronephros

Organism: Homo sapiens
Source: Harmonizome dataset TISSUES Text-mining Tissue Protein Expression Evidence Scores
Set type: tissue
Association: protein-tissue associations from automated text-mining of biomedical literature
Measurement: association by text-mining

1. The primordial kidney; a vestigial excretory structure or its rudiments developing in the embryo at four weeks, before the mesonephros. Although nonfunctional, its duct is later used by the mesonephros, which arises caudal to it. 2. The definitive excretory organ of primitive fishes. (BRENDA Tissue and Enzyme Source Ontology, BTO_0001541)

Genes (896):
ADCY2, ARRB2, GRIN2A, ARRB1, TLR2, HADHB, GRK2, OPRM1, HADHA, CASR, PAX2, SLC22A8, LY96, GRIN2B, WT1, TRPV1, SLCO2B1, SLCO1B1, TRPC5, SLCO1B3, KCNJ11, TLR4, P2RX2, SLC22A2, SRC,
SALL1, SCN5A, SLC35A2, TRPC3, SLC47A1, TAAR1, TTC31, CCDC142, ZBED8, TLR6, SCN4A, KCNMA1, P2RX7, SLC22A1, ABCC8, GRM1, ADRB2, HTR3A, LRIF1, MAPK3, SLC22A6, TLR1, SLC22A3, CHRNA4, AKT1,
KCNJ8, OSGEP, NAV1, TRPA1, CHMP4A, NPHS1, JUN, GRIN3A, MYD88, TRPV5, P2RX3, ABCC4, SCN3A, ADRA1B, GRIN2C, RGS4, UGT1A8, FHIP1B, PLD2, CRHR1, SIX2, KCNQ1, FPR2, IRS4, SUCLG2,
AHRR, TRAK2, ORAI1, CITED1, TLR3, GRIN2D, GDNF, HTR3B, KCNE1, CHMP6, GNAQ, ADRA1A, UGT1A9, UGT1A4, HCN4, ABCG2, EXD3, TRPC4, CALM3, CALM2, CHMP4B, CALM1, GSTA3, HNF1B, GSTA4,
GSTA2, MAPK8, TRPV4, PSEN1, KCNJ2, GSTA1, UGT1A1, TRPC1, SCN1B, P2RX4, UGT1A7, TLR5, UGT1A10, SCN8A, GRIA1, NPSR1, KCNH2, UGT1A3, LHX1, CACNA1H, DNAH8, OSR2, UCN, KIF26B, ADCY6,
TRPC6, ALG14, VPS4B, PLEK, BMP7, RALGPS1, UGT1A5, SLC22A15, CHMP7, KCNA5, EGFR, NMUR2, KCNK2, PTGIR, PTPN11, SGK1, KCTD2, SLC47A2, KCNQ2, MRGPRX1, SLC22A13, INS, PCSK4, WNT11, COX15,
ZHX1, RGS2, PKD1, TASOR2, SGK3, DNAI4, MBOAT7, PRKN, SFXN4, NOXO1, RAC3, INSR, PSENEN, PDE4A, RAC1, IFT56, GRM5, ZHX2, MIOX, STIM1, KCNA4, ABCC2, SLC6A4, SLC52A3, UGT2B7,
TMEM183A, CSRNP3, VPS25, PAX8, GRIN3B, RELL1, TMEM109, OR4C6, FRMD7, CLTRN, CNR1, RYR1, HCN1, SLC22A7, SCN2B, TRPV6, COLGALT1, HNF4A, TBXA2R, PTPN3, DDX56, KCNAB1, OXSR1, GPR55, RBM10,
KBTBD2, RFX2, SLC26A5, PRKX, TRPM8, ALG13, ASPNAT, RYR2, NMUR1, ABCC1, ODAD3, CARHSP1, RHBDL3, PSMC6, SSTR2, CAV1, HNF1A, ELMOD1, CHMP1A, SCAND3, RXFP2, CDH1, P2RX1, EYA1, CASP3,
FURIN, TSG101, RMDN2, CALCR, LHCGR, BDKRB2, GRIK1, CALR, CARM1, OSR1, TJP1, SFXN2, TPP2, ADA2, HOXB7, IGF1, HCN2, GABRA4, TRPM3, CHRM2, ANKS6, VPS37A, TF, SLC12A5, CRH,
BRWD1, NEDD4L, RAB8B, SSTR5, STAT3, IRF3, ENOSF1, NFKBIA, TNF, ASB9, PAK2, FOXD2, CARS1, GLB1, FN1, SIPA1L1, PDZK1, NOTCH1, GNA11, CFTR, CACNA1G, RAMP1, ADAM10, HSP90AA1, ABLIM3,
PDE4D, RALB, GRIA4, NOXA1, AKAP1, RBCK1, GLIS2, KCNJ3, PDCD2L, GPM6A, FBXO38, SEZ6L2, TAP1, PDE4B, TLR9, KNG1, ADRA1D, FZD8, FSHR, TRPM7, SLC52A1, KCNJ12, RXFP1, PTH, GPR35,
PTPRD, TP53, INVS, ZNF263, PTPN12, PPM1M, CERS1, FFAR1, MBTPS1, SLC22A5, IKBKB, HTR3C, THSD7A, SEBOX, ANAPC16, ZDHHC3, JAK2, TINAG, PRICKLE1, IRS1, CDC42, KCNK10, TPTE2, GRK3, UBQLN1,
NOD2, CCR5, CXCL8, KCNN1, ABCB1, KIF5C, IFT54, WNT9B, FGF1, NR3C1, TBC1D4, NUP35, ELMOD2, VPS28, NPHP4, YME1L1, MAP3K10, SLC6A1, ABCC5, POFUT2, HTR3D, ARL8B, SPHK1, ARL4C, ABCA1,
DECR1, GSK3B, ST18, ARF6, NAT14, CTBP1, ZDHHC21, BRI3BP, UBE2J1, IRAK1, IYD, CCR2, LGALS4, GPRC5A, HTR3E, RAPGEF2, RGS8, ARHGEF5, IGKV1-17, MRPS15, SLC11A2, PYCARD, ARHGAP10, TTLL1, MTOR,
CNGA4, GRIP1, RET, RPS6KA1, UBXN1, MAP3K7, BDKRB1, TSHR, CPNE1, SST, EDC4, PSEN2, PTPA, P2RY14, SH2D4A, TRADD, ESR1, SSTR1, PKD1P6, NSF, RASGRP2, ACKR5, TIRAP, RFC2, SLC26A4,
KCNJ15, GRB2, COX7B, MC2R, HRH4, FRY, HLCS, SLC8A1, LPCAT2, SFXN1, FYN, KCNE2, OXTR, TAS2R16, CDKL3, MECOM, DNAJA1, UBE2H, CREB1, KISS1R, HOOK3, NDUFAF4, DAG1, KCTD7, PSMD9,
HSD17B11, MAPKAPK2, JAG2, PRRT2, CCND1, E2F6, GNA15, MGRN1, WNT3A, CCR1, KAT5, B3GALNT2, RAP1B, EGR1, FN3KRP, DCANP1, MAP2K1, HOOK2, CDH6, NOX1, ADCY8, ANK1, VANGL2, ATP2A3, RALA,
AGTR1, CELSR1, PLCB1, NFAT5, FPR1, SPSB4, UGT2A1, TGFB1, NLE1, DDI2, TWNK, SLC26A6, ABCC3, MCHR1, MRPS7, CXCR2, SOX11, TUBB4B, MOGAT3, YAP1, AP2S1, FZD4, NCSTN, EPB41L2, DRD2,
ORAI3, CUX1, FBXO25, SRSF3, GHRL, UGT1A6, PLAU, ABCB4, NDUFB6, MRAP2, LGMN, SPC24, SREBF2, PRP4K, VDR, TARP, TIMM44, DARS1, KCNU1, TRAF6, GPAT3, SLC18A2, EPB41L4A, CYSLTR2, RALY,
TLK1, IGF2, GLP1R, NCOA1, UGT2B15, CACNA1F, ITPK1, PKD2, MLNR, KCNB2, PEX5L, PIGH, PAK5, MECR, NMU, GHSR, ATOX1, DNM2, CALCRL, PKD2L1, SLC22A4, DNAJB6, SFTPC, MYC, SHANK2,
MAML1, PICK1, SPINK1, RANBP10, GRK1, YY2, CLCA1, IRAK2, MC4R, BAX, SOX12, RIGI, PTPRU, KCNAB2, STK4, WRN, CSK, BBS5, UGT2B4, JPH3, CCL2, ZFP36L1, BACE1, PLD1, SNCAIP,
APLNR, OPRL1, KLF10, NR1I2, CCL13, B3GAT2, IL1B, PCDH11Y, CRHR2, NPHS2, MAP4K5, ALDH3B1, CNTNAP2, IRS2, PLSCR3, ATP2B4, RAMP3, ABLIM1, GSTM2, PRKD3, PKD1L3, HOOK1, SLC37A1, HSPA4, SSTR4,
KCNJ16, PLK4, SLC26A3, CNGA2, PCDH11X, H3-7, MC1R, PRM3, WNK1, SLC31A1, RGS7, GRK6, H3-3A, H3-3B, SDC4, TENT4A, KLHL1, RGS3, FREM3, MGAM, PTGS2, SULT1C2, PCBD1, YAF2, SPATA13,
DYRK1A, LCLAT1, RXFP3, THOP1, HERPUD1, SLC10A1, DLL1, B3GLCT, KCNK13, REV1, STIM2, IRF1, TRPV2, ARHGEF11, RHOV, SLC41A1, SCN4B, PPP2R5C, FOXM1, KCNA6, VASP, RALGDS, RIC8B, C8A, SCUBE3,
INSL3, CYP2C9, STK11, ESR2, CNGB1, PPARG, LZTS2, PNCK, ATXN10, STX1A, MARVELD3, RHO, CHI3L2, SSTR3, SH3GL2, CNGA3, COX6A2, PRNP, GPR39, AGTPBP1, DHRS3, VRK2, CTSE, EXTL2, MAPK14,
PTH2, ETV4, MINDY3, RAMP2, CXCL10, TRPS1, CLCA2, UBE4B, TNFRSF1A, PPARA, TRPM2, FGF8, F9, QARS, OR3A1, SCARB1, AP1AR, CALHM1, RHOJ, LCAT, EMX2, ESRRG, ANXA5, COX6A1, MSRB1,
ADAMTS16, ADORA1, NOTCH2NLA, SH3GL3, PSMD4, MMP26, S1PR2, COX7A1, PAX5, NOTCH2, GRIA2, CCL23, MYCN, RAP2B, SYNGR2, RAB1B, CYP3A4, YRDC, BACE2, PTK6, GINS4, GPC3, NOX4, CAMK2G, SAR1A,
FZD1, ITGAV, THPO, DEFB1, ARF3, FOXK2, HEY1, PEF1, AKAP12, TXNRD1, GRIK2, KSR1, NR1I3, AGPAT2, CPEB3, CELF1, PTPRO, UBE2D3, SCN3B, TFRC, AKAP13, DVL1, HMX2, PLA2G2D, ABCG1,
FOS, ADGRL1, CABP4, KCNJ1, ULK2, ERP44, DZIP1, CSDE1, CALCA, SLC26A11, ABCA5, PFKFB3, CSRP1, HDAC6, SHPK, SSBP2, UBE2M, NALCN, ATIC, FXYD1, EXTL1, KCNC1, MIR186, DDAH2, SPTLC3,
ADAM8, HDAC9, GADD45B, GRM4, CFL1, CTSB, POR, ACAP1, SMO, BMP4, RIC3, TSC2, HOMER1, RAB5A, H1-1, RIC8A, PCNA, CYP2W1, SLC4A4, AMPD2, TPST2, NR1H3, DAZAP1, CACNA1B, SMURF1,
GCA, ZRANB2, NCOR1, SLC34A1, GATA3, SBF2, NOTO, ID2, COL15A1, AATF, FSIP1, DNM1, RAPGEF3, CYSLTR1, DYNLRB1, GPD1L, MSRB2, FFAR4, PES1, KIRREL1, PARP1, GIPR, NR0B2, ANXA10, SCNN1A,
L2HGDH, CANX, MARK2, TYR, H6PD, ART4, F2R, ANXA2, UBE2G1, GNRHR, CA2, RANBP9, HSD17B3, GIPC2, NGF, KIF3A, CYP1A1, TAB1, AP1M1, KCNA2, COLEC10, ALB, ARL3, POMC, ANO1,
GPR12, FBN1, SLC46A1, MAP2K4, DVL2, MAPKAPK3, OPN5, LDLR, TAS1R2, HOXA11, CC2D1A, PLA2G2A, FGD1, KCND3, MAB21L2, ABCC10, FGF7, NR0B1, CDH11, PDCD6IP, KCNJ5, ARID5B, HSD17B1P1, MCF2, NOD1,
RHCG, MBNL1, LTB4R, LGI1, DNAJB9, VCP, E4F1, PODN, PLA2G1B, PDIA2, PPP2R2B, SMARCD3, PLXNB1, MYO3A, HDAC1, DNAAF4, SMARCC2, ITM2B, DDR2, PTPN1, PTHLH, CD44, MTERF1, ENDOU, TPST1,
CEBPG, WNT6, F10, PRDM2, FGF2, HTR5A, GSDME, UGT2B10, PTN, TLL1, BANP, AHR, COBL, DNTT, JPT2, SOD2, CSN1S1, PDCD2, CHRD, CERS5, MIR184
